# positive regulation of extracellular matrix constituent secretion

Organism: Drosophila melanogaster
Source: Gene Ontology annotations
Aspect: biological process
Evidence codes: IBA biological aspect of ancestor

Any process that increases the rate, frequency, or extent of the controlled release of molecules that form the extracellular matrix, including carbohydrates and glycoproteins by a cell or a group of cells.

Genes annotated directly (1):
- CG32069 (uncharacterized protein): involved in, IBA

Identifier: GO:0003331
Parent terms: is a regulation of extracellular matrix constituent secretion; is a positive regulation of extracellular matrix organization; is a positive regulation of secretion by cell
Regulates: positively regulates extracellular matrix constituent secretion
